# PMC9052523-12967 2022 Article 3394.nxml--Up-regulated miRNAs

Organism: Homo sapiens
Source: Enrichr library Rummagene signatures
Set type: gene sets mined from supplementary tables of open-access papers
Resource: https://rummagene.com/

Labelled up (11):
CDK4, PTEN, SH3GL1, SYK, DNAJC10, MAPK1, CDKN1A, TAF1L, POLR2E, TAF1, PRKCA

Study: PMC9052523
